Transcription factor: ZNF136 (zinc finger protein 136)
Species: Homo sapiens
Database: DoRothEA, low-confidence levels D and E
Confidence scale: A (highest, curated) to E (lowest, predicted from motifs or co-expression)

Confidence E, positive mode of regulation (644):
LRRFIP2, CAMK4, DSE, CAVIN2, MRPS25, ADGRD1, ZNF773, SLC25A26, FASN, GLB1L3, TSPOAP1, H2AC25, IDH2, ZNF324B, RNF146, DHX40, CEP68, PLEKHS1, UGT1A9, ZNF383, SCRT2, ZDHHC17, RBM46, ONECUT1, NHSL1,
LRCH3, PARP11, GATAD2B, THUMPD2, CWC22, OR51E1, CKAP2, MOV10L1, TERF1, ANKRD44, MGA, ARID3B, PLAGL1, ZNF17, ARHGAP39, CLCC1, CILK1, RNF180, CAPN7, ANKLE2, NPW, ZNF529, POT1, RAPGEF6, CREBRF,
ZSCAN12, IL20RB, SERTAD4, MEF2A, CELA3B, PIP4K2C, KRTAP3-3, HOXA10, SPATA13, ERCC6L2, PLEKHG2, C1orf54, LPP, PDE11A, UXT, FAM9B, SRGAP3, PUM1, KLF7, PSIP1, MRNIP, MED6, PNPLA7, CARD16, ATP9B,
ITGA6, TMPRSS12, ZC3H7A, XBP1, KIAA1328, SLC17A1, FAM153B, TFF2, STEAP2, SAV1, FRYL, POLR1E, ZNF350, MIB1, GRK2, RDH8, EPG5, MARCHF6, DPYSL5, KRTAP25-1, TRPM2, MBOAT7, ZNF606, MUC21, DYRK1A,
SMC3, TONSL, CREBZF, PDE6D, RHOBTB3, C2CD2, PHF3, CCDC66, ZNF24, ZNF665, TRIB1, EPB41L3, ZNF462, EZR, THSD4, COIL, ZNF134, OR2T12, DNMT1, ATP8B4, ZNF599, EPS15, HELQ, TNNI1, CCL17,
HERC2, ZFX, FAS, RUFY2, PHF8, ZNF12, LIMS2, GGT1, ZNF772, ANGPTL1, ELF2, ING3, SPAG11B, HBB, CNOT7, FAM47B, VAT1L, KLHL20, OR6C2, NF1, TBCEL, KIAA1217, CFAP20DC, RNF38, ZMYND11,
SEMA6C, KCNV1, RCOR3, CD59, SGSM3, EPC2, SPHK1, SGO2, PIBF1, MAP3K15, SPNS3, KCNQ1, TBC1D15, CCSAP, LRRC70, JMJD1C, NBPF15, RBP2, PPIG, ACCS, CD3D, ZMYM5, KCNAB2, IFFO1, FMR1,
TBP, TF, RCCD1, SPIN2A, RAG1, TRIM35, RANBP17, ZNF835, COL8A2, AVL9, TESK2, LIPK, ZHX2, NUB1, FBXO3, ZNF14, OR13D1, GDPD5, TEX46, ZNF766, MBTPS2, ZBED8L, ZNF354C, OBI1, CTDSPL2,
INTS14, COQ7, ANKAR, USP45, SLC12A2, SNX14, NRL, OR2T33, SCYL3, POMP, FAM47C, RNF19A, PBOV1, PIP4P1, NOSTRIN, SESN1, SP3, ANGPTL8, DDX60, TIAM2, UVRAG, BLOC1S4, KMT2A, NBPF9, ZDBF2,
AGTR1, RSBN1, ZNF430, ATF7IP, DDX54, RUBCNL, ZNF728, APOC2, CDK6, TUBAL3, MYO16, CDKL1, RUVBL2, PATL2, GGT7, SYT15, KRT26, FAM169BP, UBR1, LRRC37A, BDNF, MFSD1, TNFAIP3, ZNF611, RITA1,
GALNT14, TNKS, TES, CEP120, DST, CABLES1, BTBD18, ACSM2A, CEP44, CALCR, GPAT2, UHRF2, PCLAF, ZCWPW1, FAM76B, KRTAP6-2, MATN2, RGS5, GYPC, ADGRB3, KATNA1, MET, ALG10B, FYB1, CENPC,
PANX3, RBM17, DCAF16, RRAGB, ZNF197, ITGA7, LPAR5, PTPN3, PDCD6, TRIM68, NBPF11, SLC19A1, NOP9, ZNF483, SYTL2, MEF2B, AKAP10, TXNDC16, ITPR1, TRIM72, ATF2, CYSLTR2, ARMCX4, AFM, SIPA1L1,
APC2, SMIM8, ZNF304, SUZ12, SEC16A, CDIPT, ZNF548, NDUFB4, MPP4, ZNF43, MBD5, XPA, MED24, ANTXRL, ACACA, ZNF627, CD1A, MTRNR2L8, LRRC49, FZD6, KLHL3, CSNK1A1, PRR30, MRPL41, METTL16,
TRPC1, SELENOV, DNAH12, ST7, CNTRL, SELENON, GDF9, UBE2E1, MAP4K3, THY1, OR6C75, ARID4A, SNX31, NF2, LPL, PLEKHA5, PELI2, ZNF568, ZZZ3, LRIG3, FETUB, RABL6, GADD45A, UGT1A8, GPR17,
SPTBN1, RFXAP, MYO3A, CYP4X1, ZNF254, ZNF549, KRABD5, ZNF230, ANAPC5, LHFPL6, SEC24B, CD47, ITGA4, THAP5, C1S, MARS2, RXYLT1, NELL1, PPP1R14B, SH3BGRL, WFDC1, UNK, ZNF398, ELAC2, PCDHB13,
RNMT, KNDC1, DENND6A, USP34, CDC14A, SLC67A1-AS, CRBN, OR56B1, PTK2, CDKN2B, SLC26A4, GYS2, XRCC4, HRH1, ALDH3B2, LRRC37A3, CDK15, MAP3K13, EPC1, BICRAL, IER5, DDR1, PAN3, CTPS2, IREB2,
MRPL22, NAALADL1, EFCAB6, HAPLN1, PMS1, SI, URAD, CNBP, SASH1, FAM131B, NKTR, DHRS4L2, HSFY2, CYFIP1, ZNF25, IL17F, ITGB1BP2, MTRNR2L12, TRAT1, GPALPP1, WDR70, CSNK1G1, AKNAD1, AP2S1, MYH2,
PTPRS, FER, NPAT, HERC5, ATAD3B, MMACHC, ZNF586, G2E3, MBOAT2, TNKS2, CD53, SENP7, SOX6, ZNF83, CT55, MIGA1, KRTAP10-5, ZNF384, BCLAF1, SCAF8, ACOT11, IL20RA, ZNF451, TBX10, SPRR2F,
RASGRF1, SHPRH, CEP57, ZNF649, SCRN1, SMAD4, COX7A2L, SNX13, LGALS8, LATS1, SPATA31G1, TMEM128, STMP1, ZNF644, RASA1, PCMTD1, PPIP5K2, CSPG5, RFX3, HECTD2, CHD6, DENND4B, CT47A7, BCL2L14, PACSIN1,
OR10A7, EML5, TTC7B, TM2D1, ALDH1L2, BCL2L10, MCPH1, TCF12, XRN1, PTPRA, CASP1, PGAP6, ARID4B, SBK1, ZNF461, MCOLN3, KRTAP5-1, PCP2, COL24A1, CT47B1, YKT6, CNNM1, METTL14, GOLGA4, AMMECR1,
TUBG1, RAB30, RBFOX3, CEP85L, RFPL2, CD2, EIF2AK4, ABTB1, FAM120B, RPS6KA5, ZNF248, POLR2L, CFAP161, SP4, CWC15, OSBP2, SYBU, MRPL12, SLC17A8, SPATA7, ADCY8, LRRC27, LIG1, ZKSCAN8, GARNL3,
DHRS4, KAT2A, CLIP4, SCAF11, RPP14, SMARCE1, PSME3IP1, MTRNR2L1, TRIM33, CDCA7L, TSPAN8, PDGFRL, PKHD1, ARMC12, RMND1, SLC52A1, IKZF5, KMT2C, HCFC2, GOLGA8A, CTCF, SMAD1, UGT1A10, TTC39B, DNAJB8,
TEX10, VAMP4, ELMO1, PPP2R3B, LTV1, PAWR, MYSM1, CELF2, RBPJ, SH3BP5L, ZBED5, POLR3H, ORMDL1, DIS3, ALG14, PROX2, PRR14L, BLK, ZNF804A, ATP6V1G1, IDE, ZNF791, SIRT1, TMEM158, MTFR1L,
SLC13A3, PLS1, CCNQ, COMMD2, RABGGTB, NUP54, ZAN, PIK3CG, AEBP2, GYS1, UBE2Q2, RBM43, ZNF836, ZNF655, MBIP, SNX20, AMY2B, H3-3B, NDNF, PPP2R2B, SYNRG, AIDA, SENP6, DDX59, FGD4,
SRXN1, TAF1, UNC13C, HDX, CCDC39, YTHDF2, SPATS2L, GOLGA8B, USP54, TIGD2, PTBP2, DENND2D, FNIP1, AKAP4, PFKFB1, IDS, ZNF687, COL19A1, ALDH7A1, DPH1, PHIP, ZNF670, KPNA5, CLASP2, CMTM6,
DYNC1I2, ADA2, RERGL, C12orf42, UBA1, PPARA, ST8SIA3, FNTA, MACF1, CPLX4, NEMF, SHOC1, UNC93B1, CCDC62, MISO1, KAT7, KDM5A, YTHDC1, CDKN1A
